Endothelial cell, Bone marrow, Acute Myeloid Leukemia
Homo sapiens, CellMarker 2.0

Cell Ontology: CL:0000115
Papers: Discovery of proangiogenic CD44+mesenchymal cancer stem cells in an acute myeloid leukemia patient's bone marrow. Journal of hematology & oncology 2020 (PMID 32493379) | Endothelium-derived stromal cells contribute to hematopoietic bone marrow niche formation. Cell stem cell 2021 (PMID 33561425)
Tissue: Bone marrow
Condition: Acute Myeloid Leukemia

Marker genes (3):
- CD34 (CD34 molecule): experiment (PMID 33561425)
- CDH5 (cadherin 5): reported as CD144; experiment (PMID 32493379, 33561425)
- PECAM1 (platelet and endothelial cell adhesion molecule 1): reported as CD31; experiment (PMID 33561425)
